Disease: diastolic heart failure
Species: Xenopus laevis
Database: Alliance of Genome Resources disease annotations
Description: Heart failure caused by abnormal myocardial relaxation during DIASTOLE leading to defective cardiac filling.
Identifier: DOID:9775
Synonyms: Diastolic Heart Failures
Parent terms: is a congestive heart failure
Evidence codes: IEA electronic annotation

Associated genes (1):
- ace.L (angiotensin I converting enzyme L homeolog): implicated via orthology, IEA based on ACE (Hsa)
